Organism: Homo sapiens
Source: Alliance of Genome Resources disease annotations
Evidence codes: IAGP association of genotype and phenotype

Associated genes (1):
- NLRP1 (NLR family pyrin domain containing 1): implicated, IAGP

Further genes annotated to more specific terms (1):
- TGFBR1 (transforming growth factor beta receptor 1)

Disease: keratoacanthoma
A benign, non-neoplastic, usually self-limiting epithelial lesion closely resembling squamous cell carcinoma clinically and histopathologically. It occurs in solitary, multiple, and eruptive forms. The solitary and multiple forms occur on sunlight exposed areas and are identical histologically; they affect primarily white males. The eruptive form usually involves both sexes and appears as a generalized papular eruption.
Identifier: DOID:3149
Synonyms: Keratoacanthomas
Parent terms: is a skin squamous cell carcinoma
Child terms with annotated genes: Ferguson-Smith tumor (1)
